# Kabuki Make-Up Syndrome

Organism: Homo sapiens
Source: Harmonizome dataset DisGeNET Gene-Disease Associations
Set type: disease
Association: gene-disease associations curated from genetic association studies
Measurement: genetic association by data aggregation from genome-wide association and other genetic association studies

Genes (35):
ANKRD11 ANOS1 BRAF CHD7 EPHB2 FZR1 GH1 HNRNPK ITGB7 KDM1A KDM6A KMT2A KMT2B KMT2D MACROD2 MAP2K7 MAPK1 MBD2 MKKS MYH6 POGZ POMC RABGEF1 RAP1A RAP1B
RBPJ SEPTIN9 SET SOX3 TERF2IP TNFRSF13B TUBA3C TUBA3D UTY ZFPM2

Link: https://www.disgenet.org/browser/0/1/0/C0796004
